Phenotype: decreased RNA level during stress response to zinc ion
Species: Schizosaccharomyces pombe
Database: PomBase single-locus phenotype annotations
Description: A cell phenotype observed in the vegetative growth phase of the life cycle in which the amount of RNA measured in a cell during a cellular stress response to zinc ions is lower than normal. Total RNA or a specific RNA may be affected.
Identifier: FYPO:0007049
Synonyms: decreased RNA level during cellular response to excess zinc; decreased RNA level during cellular response to high zinc level; decreased RNA level during cellular stress response to zinc ion; decreased RNA level during response to zinc ion stress; decreased RNA level during stress response to zinc; decreased RNA level during stress response to zinc ion during vegetative growth
Parent terms: is a decreased RNA level during cellular response to zinc ion

Genes whose perturbation gives this phenotype (2):
- loz1 (zf-C2H2 type transcription factor): loz1(462-522)-mtfA(1-230) (fusion_or_chimera, Overexpression, transcript expression level) PMID:24831008
- pho8 (alkaline phosphatase): pho8delta (deletion, transcript expression level) PMID:31239353
